hsa-miR-221
Homo sapiens, Harmonizome dataset TargetScan Predicted Conserved microRNA Targets

Link: http://www.targetscan.org/cgi-bin/targetscan/vert_70/targetscan.cgi?mirg=hsa-miR-221
Set type: microRNA
Association: target gene-microRNA associations predicted using conserved miRNA seed sequences
Measurement: association by computational motif search

Genes (443):
CLVS2, PCMTD1, TCF12, BEAN1, DMRT3, CXCL12, HECTD2, TMSB15B, WDR35, ZNF652, ZNF25, NTF3, ETV3, FNDC3A, DCUN1D1, AP3B2, KIT, NRK, PLEKHA2, PHACTR4, PIEZO2, IRX5, DCAF12, NRG1, RIT2,
KDR, BCL2L11, HMBOX1, WSB2, WDR47, TMCC1, MIA3, KIF16B, BICDL1, PAIP1, NOVA1, PLCL2, IRF2, MYLIP, ZC3H13, BMF, EIF5A2, C6orf120, RFX7, TRPC3, CHSY1, CDKN1B, NDST3, RALGAPA1, WNK3,
ATOSA, RECK, CASZ1, GTF2E1, ARF4, RGS6, SUN2, NAP1L5, ANGPTL2, PPP1R15B, CAMKK1, C3orf70, EIF3J, MYBL1, CD4, LRRTM2, SNX4, MIDN, VGLL4, FOXN2, STK24, SYT10, NSMCE4A, UBE2J1, DPP8,
GPBP1, ARHGEF7, ZNF385A, KCNQ3, PLXNC1, ARHGAP42, ARNT, MBD2, PCDHA2, PCDHA11, MIER3, PCDHA3, PCDHA1, PCDHA6, PCDHA7, PCDHA4, PCDHA5, PCDHA8, PCDHA9, ZNF181, PCDHAC2, PCDHAC1, PCDHA10, PCDHA13, PCDHA12,
NIPAL4, PAIP2, PPP3R1, NIPBL, ANKRD10, DCUN1D4, MPC2, KRT81, APAF1, ATF7, ARID1A, GABRA1, OSTM1, SLC40A1, RSBN1L, CYP7A1, SHANK2, SLC16A6, FOS, DUSP19, TOX, SOCS3, ZSWIM4, TSC22D3, CPEB3,
NFYB, MEGF9, CNR1, AXIN2, HIPK1, TLE3, EML6, NLK, ZNF518B, PIK3R1, SCD5, NAA25, CARF, RBM24, SEMA3B, KIAA1549L, HEXIM1, MSL2, ASPH, CXCL11, ESYT1, YWHAG, SBK1, TRABD2B, ANKHD1,
PANK3, WDR37, GNAI3, SNCB, SEC62, ADAMTS6, SOX10, ZFP36L2, PRUNE1, STYX, CCN1, ZFYVE16, FMR1, LRFN2, RIMS3, RND2, SKP1, CACNB4, QKI, MLLT6, TRAM2, AZI2, CPNE8, BRWD3, ST8SIA1,
AGFG1, NAP1L1, RNF4, KANSL1, ARK2N, ITGB3, POGZ, FPGT, CCDC88A, GRB10, ATP1B1, ZFPM2, AKAP13, EPB41L1, KHDRBS2, NFATC3, ETS1, USP27X, REV1, CDKN1C, SPATA2, RAB1A, RPH3A, BMI1, ELK4,
COMMD3-BMI1, CTCF, FRAT2, PLPPR1, PAK1, CBFB, HOXC10, RUNX2, NSUN7, TLNRD1, ECPAS, RNPS1, TMEM132B, TP53INP1, PTBP3, GTF2B, ATP11B, TERF2, FIGNL2, CBL, SMARCA5, BRWD1, DKK2, H3-3A, MYO10,
HEG1, IGF2BP2, RNF44, TCF7L2, RIMS4, FAM222B, ETS2, NSUN4, AIDA, CNTLN, C11orf87, SEC23IP, TIPARP, OSBPL3, RTL4, PPP2R5E, MPRIP, KDSR, EMX2, SRSF10, PKDCC, TP53BP2, EIF2S3, ARL6IP1, SH3BP4,
PDIK1L, ZFP36, IGSF3, VEZF1, KLHL24, ZNF629, FGF14, FKBP9, PDGFA, GNAI2, PAPOLG, ANKIB1, THBS1, EEF1AKMT2, ZMYM2, SH3PXD2B, CDH2, DDIT4, LYSMD1, CNOT2, GPM6A, FAM199X, CD47, S100PBP, BEND4,
CD2AP, LGALSL, HNRNPA3, IGDCC4, AJAP1, HOXA7, ANAPC16, PHF2, DCAF7, FAM167A, CDK19, DNAJC14, IPO7, SPTSSA, ADAM11, FAT2, ITGB8, BAZ2B, WEE1, SLITRK5, CDON, TACR1, PTBP2, PRKRA, PCDH9,
BCL11B, CAPRIN1, CMIP, TPBG, KPNA1, FOXP1, LHFPL2, GATA4, CUX2, SRSF2, KSR1, PBX3, IKZF4, HTT, GALNT18, MRE11, HIPK2, ATXN1, ERBB4, BMERB1, MCTS1, RAB22A, UPF1, ZNF618, FRS2,
AP3M1, CEP350, PITPNM2, SRCIN1, ZC3H6, GLI2, ITGA3, TIMP3, SNAP29, PKIA, SMG6, MON2, ZFAND5, PNRC2, USP30, UBN2, PHC2, TP53INP2, NANOS1, SOCS1, FOXP2, SLAIN2, MAPK10, SLC4A4, CREBZF,
LINC02898, DENND1B, RANBP2, YTHDC1, KLF3, RAB3GAP2, TIMP2, RANBP10, GRM1, VAPB, RREB1, AGO4, MAP3K2, C2CD2, CMTM4, MEX3A, SLC2A13, SPPL3, TBC1D22B, TAOK1, PEG3, MED1, MARCKS, ESR1, PPP2R2A,
EFCAB14, SPATS2L, DYRK1A, ZNF654, TFAP2A, FAM110B, PTPN3, ACVR2B, PTCHD1, OLA1, VASH1, STX1B, APPBP2, TCF4, CUX1, NDFIP1, GAB1, EIF4E3, TRPS1, AMMECR1, MXD1, DCX, AAK1, ARK2C, ZEB2,
MOSMO, ANKRD52, THRB, OSBPL7, ATAD2B, PCGF3, PHIP, DGKE, GPR12, CRKL, ZIC1, TNRC6B, NUFIP2, KBTBD6, SOX11, ANTXR2, SYNCRIP, DNAL1, E2F2, TNRC6C, DCLK1, NFAT5, PTGR3, SNX29, PRR14L,
FNDC3B, KLHL18, FOXO3, CASP10, AGPS, SOCS7, KCNA1, IGF1, KSR2, DLG2, SLC1A2, HOOK3, PLEKHA6, NEXMIF, PLCXD3, DICER1, WASF2, IQSEC1
